Drug usage
Homo sapiens, Enrichr library DisGeNET

Set type: genes associated with a disease
Resource: https://www.disgenet.org

Genes (51):
ABCB1 ACE ADAMTS10 ADRA2A AGRP AGT APOE ARTN BDNF BRAF CACNA1C CLEC4M CNR1 COMT CRP CYP2C9 CYP2D6 DDIAS DHFR DHPS DRD1 DRD2 DRD4 EEF1A2 ENPEP
ERVK-18 ERVK-20 ERVW-1 FAAH FBN1 GPT HLA-B HSPA9 IL10 IL16 IL1B INSR MT-CO2 NPY OPRM1 PDYN PON1 PPARG PTGS2 SELE SLC17A5 SLC6A3 SLC6A4 TP53 VDR
ZFP36
